syndromic X-linked intellectual developmental disorder, Snijders Blok type
Xenopus tropicalis, Alliance of Genome Resources disease annotations

A syndromic X-linked intellectual disability characterized by mildly to severely impaired intellectual development with variable other features including brain abnormalities, microcephaly, hypotonia, movement disorder and/or spasticity, ventricular enlargement, hypoplasia, and behavioral problems that has material basis in heterozygous or hemizygous mutation in the DDX3X gene on Xp11. It occurs predominantly in females.

Identifier: DOID:0070777
Synonyms: DDX3X-RELATED CONDITION; DDX3X-RELATED DISORDERS; DDX3X-RELATED NEURODEVELOPMENTAL DISORDER; DDX3X-RELATED X-LINKED INTELLECTUAL DISABILITY; INTELLECTUAL DEVELOPMENTAL DISORDER, X-LINKED, SYNDROMIC, SNIJDERS BLOK TYPE; INTELLECTUAL DISABILITY, X-LINKED 102
Parent terms: is a syndromic X-linked intellectual disability
Evidence codes: IEA electronic annotation

Associated genes (1):
- ddx3x (DEAD-box helicase 3 X-linked): implicated via orthology, IEA based on DDX3X (Hsa), Ddx3x (Mmu)
